taurine dioxygenase complex
Escherichia coli K-12, Gene Ontology annotations

A protein complex capable of catalyzing the conversion of taurine and alpha-ketoglutarate to sulfite, aminoacetaldehyde and succinate under sulfur or cysteine starvation conditions. Its expression is repressed by the presence of sulfate or cysteine. In E. coli it is a homodimer or homotetramer of the protein TauD.

Identifier: GO:1990205
Synonyms: 2-aminoethanesulfonate dioxygenase complex; alpha-ketoglutarate-dependent taurine dioxygenase complex
Parent terms: is a oxidoreductase complex; part of cytosol
Aspect: cellular component
Evidence codes: IDA direct assay; IPI physical interaction

Genes annotated directly (1):
- tauD (taurine dioxygenase): part of, IDA PMID:22221834; IPI PMID:22221834
